# increased rate of RNA catabolic process during vegetative growth

Organism: Schizosaccharomyces pombe
Source: PomBase single-locus phenotype annotations

A cellular process phenotype observed in the vegetative growth phase of the life cycle in which the rate, or speed, of an RNA catabolic process is increased.

Genes whose perturbation gives this phenotype (2):
- pof8 (LARP7 family RNA-binding protein Pof8/Lar7): pof8delta2-10 (partial_amino_acid_deletion, Not assayed or wild type, quantitative PCR) PMID:33378677; pof8delta (deletion, quantitative PCR) PMID:33378677
- cid13 (cytoplasmic poly(A) polymerase Cid13): cid13delta (deletion, transcript expression level) PMID:12062100

Identifier: FYPO:0007845
Synonyms: decreased rate of RNA breakdown during vegetative growth; decreased rate of RNA catabolism during vegetative growth; decreased rate of RNA degradation during vegetative growth; reduced rate of RNA catabolic process during vegetative growth
Parent terms: is a abnormal RNA catabolic process during vegetative growth
